Disease: dehydrated hereditary stomatocytosis
Species: Homo sapiens
Database: Alliance of Genome Resources disease annotations
Description: A hemolytic anemia characterized by altered intracellular cation content and cellular dehydration of erythocytes resulting in increased mean corpuscular hemoglobin concentrations and altered cell shapes.
Identifier: DOID:0111575
Synonyms: desiccytosis gardos; DHS; hereditary desiccytosis; hereditary xerocytosis; xerocytosis gardos
Parent terms: is a congenital hemolytic anemia
Child terms with annotated genes: dehydrated hereditary stomatocytosis 1 (1); dehydrated hereditary stomatocytosis 2 (1)
Evidence codes: IEA electronic annotation

Associated genes (2):
- PIEZO2 (piezo type mechanosensitive ion channel component 2): implicated via orthology, IEA based on pezo-1 (Cel)
- PIEZO1 (piezo type mechanosensitive ion channel component 1 (Er blood group)): implicated via orthology, IEA based on pezo-1 (Cel)

Further genes annotated to more specific terms (1):
- KCNN4 (potassium calcium-activated channel subfamily N member 4)
